C8orf59
Homo sapiens, miEAA, NPInter mature

microRNAs (9):
hsa-miR-1224-3p, hsa-miR-185-3p, hsa-miR-186-3p, hsa-miR-190b-5p, hsa-miR-300, hsa-miR-381-3p, hsa-miR-4306, hsa-miR-489-3p, hsa-miR-490-3p
